Organism: Homo sapiens
Source: GTRD 20.06 (part 4 of 5)
Method: at least one ChIP-seq meta-cluster of the factor in the promoter, -1000 to +100 bp from the transcription start site

Bound genes, continued:
ENSG00000281311, LDLRAD4, ELAVL2, TMEM126B, NDUFB2-AS1, AC131956.2, ATP6V1G2, SYNJ2, UQCRC2, SMIM36, CXCR5, ANKRD18FP, ETV6, AC007272.1, ZNF154, UTP20, PIP5KL1, TNFAIP3, IER5, AC135782.2, ZBTB35, ITSN2, SEMA4F, ENSG00000269588, LSP1,
GPR108, SARM1, KIF27, TTLL6, PIBF1, IQCH, FOXO3, TELO2, AP001267.2, MIR760, ZNF703, TGM2, TRGVB, GSTO2, C12orf75, TMEM183AP1, ATP13A1, C2CD2L, IFITM1, POPDC2, IL16, TTLL8, LOC101927609, FALEC, TRIM45,
MTA1-DT, DENND2C, ENSG00000257989, EPCIP-AS1, ZNF785, AL138762.1, PTAR1, H1-3, MIR1256, ENSG00000213172, KHDC4, NDUFB11, MIR933, ZNF473, KIAA1549, PBX4, TNFRSF10B, MRM3, RASSF1, CMTR2, ENSG00000229172, TMEM82, BRWD1, IBA57-DT, ENSG00000279253,
PANO1, FOXP2, ZFC3H1, NEUROD4, LYRM7, LAMTOR2, TMEM160, BIRC6, RNASEK-C17orf49, CDKL3, STEAP1, CWC15, OXA1L, SF3B1, ZFP36L1, LINC02363, ENSG00000273345, RILPL1, FAM117B, ENSG00000244668, ENSG00000258504, ENSG00000258982, SEC63, PAN3, RBM15B,
PRDX4, P4HA2, CFL1, CCDC157, PTRH1, RLIM, SMIM1, KTN1, ZNF521, RPLP0, ZNF564, NINJ1, ASCC1, AP005432.2, ZNF569, SAMD12, AC093503.1, P3H1, TMEM214, MSS51, CDCA7, LPGAT1, MSH5-SAPCD1, C1QBP, ABLIM1,
ENSG00000226543, CRCP, TRDD3, TMUB1, TRIM68, IBSP, ZDHHC18, INPP5F, ROBO1, POLL, GSDMB, ADH5, ENSG00000260281, CREBZF, NAA20, DOCK10, ENSG00000283208, MIR6813, ZC3H12A, CHPT1, OGT, PDLIM4, RNU6-883P, CHL1, DSCAML1,
POLR2C, IFT70A, CCDC120, POGLUT3, ZNF202, RUFY1, BRI3, WARS1, BCL7A, TSPAN10, AL513327.3, OTX1, LMBR1, CACNA2D1-AS1, PMVK, EBF1, AC025766.1, KDM6B, CCDC163, TMEM150A, UBXN1, UNKL-AS1, RNF40, MIR762HG, ZSWIM7,
FBN1-DT, PDPR, ENSG00000279407, DNAI7, WIPF2, AC005332.1, CETN3, SUFU, STAT2, GBP2, TM2D1, METTL1, PIGBOS1, ICAM4, TPH1, MIR5700, CHCHD4, LIX1L-AS1, RFC4, HMGXB4, CCDC12, ENSG00000171570, AIF1L, EPHA4, SPATS2,
CCDC148, RAP2C, LPAR2, AC087623.3, SPTSSA, SLC26A11, ENSG00000259096, LINC02593, SP2, AC005562.1, CREB3, NPAS1, ENSG00000280893, CCDC33, C1RL-AS1, MAP4K4, RBM14-RBM4, CD79A, POLA1, EPN1, AP005329.3, MAJIN, ANXA2R, LENG9, TRIP11,
PDE6B, ELF1, AC011747.2, SGCZ, NET1, LATS1, UFD1, SS18L2, NANP, ZNF582-DT, ENSG00000279886, MRPL41, LRRC37A3, AC025580.3, C21orf58, AP3M2, KIF2C, TMEM14A, NR3C1, ENSG00000225407, CYP2B6, ENSG00000283563, ANKRD12, SLCO5A1-AS1, CEP131,
NARS1, TMEM229B, FBXO33, BECN1, STAT5A, FLNA, ENSG00000247324, KLHL42, AC005841.1, DUSP12, AC009570.1, CIP2A, UBALD1, DXO, ENSG00000227775, SPC24, GMPSP1, FADS3, PAQR8, ENSG00000259953, ZNF747, KIF22, TEKT4, AC022182.1, A1BG,
CHRNA6, PPP1CB, YEATS4, RMDN1, FSD2, PLEKHF1, KCND1, TACC3, CTSC, JARID2, C20orf204, ODF2L, GOLM1, ILF3, COA6-AS1, BNIP3P40, KCNAB1, FAM3D-AS1, LOC124906892, MFSD11, PFDN4, RPS3A, ENSG00000234685, HNRNPC, ENSG00000227133,
AC011374.1, PPT2, IL6, SARS1, ENSG00000281010, EVL, IRAK1, FBXL2, ENSG00000282381, MRPS6, AC017104.1, DGKQ, PRPF38B, NDEL1, PYROXD1, MIR4278, CREBRF, TMEM256P2, CLDN1, UBXN4, CCNB3, RPLP2, HEMGN, PACS2, CNOT1,
ST7-OT4, NCLN, CRELD2, AC244034.2, COG8, ERCC6L2, MIS12, ENSG00000257489, ENSG00000196826, APOBEC3D, TOP2B, COQ9, AC008154.1, EXT1, ZSCAN5A, BRD4, KBTBD7, HSPBP1, HJURP, RNF44, FRA10AC1, ATXN7L3B, MAP3K10, AC084082.1, CBFA2T2,
ENSG00000272273, OVOS2P, IKZF3, LARGE1-AS1, ADA, BRD2, USP7, BASP1, TRAJ11, PDCD6, DICER1, MTPAP, ENSG00000196605, ENSG00000224786, GIPR, ADPRM, LUC7L3, USP1, NBEAL1, ARF4, ENSG00000264300, DPYSL2, YBX3, RRP1B, AC006487.2,
STX16, DTNBP1, SUN1, ZSWIM3, SLC7A9, NPLOC4, SLC4A4, WWOX, SLCO4A1, RMDN3, MANEAL, CBR3, TOR1B, ZFP3, NSD1, RIMOC1, AL445490.1, ENSG00000270604, ABLIM2, CAPN5, ENSG00000219159, UBE2V2, LYRM9, AC134043.2, NBR1,
ENSG00000280269, LRP6, NKAPP1, MRPL18, ENSG00000226314, RAPGEF1, PKHD1L1, ESR1, PRR5, ARHGAP26, APOBR, AP000640.1, MB, ENSG00000259522, SCAND3-AS1, UGT2B26P, MVP, ZNF501, PI4KA, TSPAN14, ENSG00000258655, LIPT2-AS1, PFN4, RAD21-AS1, PPFIA2,
NBEA, AP001021.3, MIR4677, TIGD6, ENSG00000267228, TRAPPC11, TLE1, DUSP7, SDHB, WDR19, FAM151B-DT, GAPT, HOMER2, PEX5, GPR156, MED4, SEMA6A, RN7SL346P, ARRB1, LAMTOR5-AS1, LINC02482, ESPN, VPS51, SLC2A3, SERTAD3-AS1,
TMCC1-DT, SLC25A11, SERTAD2, SMPD2, PMM1, PINX1, BTG2-DT, RRP8, CYP2E1, ENSG00000250651, IDO1, CATSPER2P1, CHCHD6, SHARPIN, AC103993.1, MRPL21, ENSG00000231856, CD274, AGFG1, SAMD8, RPSAP8, SHANK2, ENTPD3, EIF3J-DT, RPS10P13,
ITGB7, ENSG00000124224, PICART1, CCDC121, CORO1A, BICD1-AS1, HEXIM2, ITPR1, ZNF286A, ODAD3, ZMAT5, LYPLA1, UBXN11, HEIH, ENSG00000260565, KCNK12, MIR181A2HG, SLC9B2, SERP1, PRELID1, HMGB2, SH2D7, CRLS1, GNAS-AS1, PNPLA7,
RNU6-1311P, RPS3AP4, RPL34P10, ENSG00000257360, TAF6, GNG2, PLA2G4E-AS1, AC048341.2, LOC102724594, BCAR1, PIK3CG, SMG1P5, FDFT1, FLNB, LINC03040, SYT17, EMC3, LERFS, BLOC1S1, LPP, AC027045.2, CAMK1G, ADD2, SLC11A2, ABCA13,
ENSG00000259333, ZNF596, WBP2, COQ2, EXOC7, CACYBP, ENSG00000272980, TTC23L, ENSG00000267001, METTL23, ENSG00000231770, LOXL2-AS1, GRAMD1B, ZNF24, BCL6B, AC087565.2, AC211476.2, KMT5C, CDADC1, RBM12B, AL359636.2, COL9A2, ENSG00000280303, SNX14, PAXIP1,
MED18, PGAP3, PIGT, AC073314.1, TAPBP, TCP1, SAR1A, JAKMIP2, RDH10, PIK3CA-DT, TMEM190, AKAP8L, TENT5C-DT, CDH24, CXorf58, ZNF2, PAIP1, EIF3B, HPDL, OBI1, ANKRD42-DT, AC025287.2, IFIT5, ZNF580, NDUFA6-DT,
GCC2, SFT2D2, TTC13, HDAC4, FRG1CP, PGAP2, C1orf56, IFNG-AS1, NDUFV1-DT, IPO9, AC016907.2, LTA, UPF2, TRPC1, ENSG00000249069, ACOT7, DEK, SNW1, STUM, SLFN14, AKIRIN1, KCNN1, ICAM5, RN7SL209P, RNPS1,
KANSL2, NUAK2, METTL17, AL049747.1, ACAA1, MICALL1, ARHGAP44-AS1, ATG13, STT3A-AS1, ENSG00000250159, RNVU1-19, AP001437.1, SPEF1, SIRAL1, MTFR1, RPP30, LRRC34, SLC52A3, AC115099.1, GPR88, DCAF4, ATP7B, NOP53, PIGW, NCAPD2,
LINC02097, RNF168, MSC-AS1, EIF2AK2, SENP7, ENSG00000231909, ENSG00000235151, ERCC4, VRTN, DHX36, FOXN3, PRMT7, CTR9, RDM1, RBFA, TIMM22, CCT7, QTGAL, DNAJB13, NPM1, DCP1B, AP001065.2, ENSG00000249520, HIF1A, PFKFB4,
RANBP3, AP1AR, CIAO1, ENSA, SRFBP1, MUC4, TMOD4, MMGT1, CARD8, ENSG00000250222, PLEKHF2, DERL2, PABPN1, THAP10, HSD17B1, PTPRD, AC108058.1, POLG-DT, AP000786.1, SNORA36C, ITGAE, RASSF2, ONECUT2, FRS3, LSM8,
ENSG00000257336, LEO1, MORN4, SPSB1, HSD11B1, DGKD, SNIP1, ZC3HC1, SEMA3C, CCDC32, AC015818.2, VPS37D, DVL1, PYCARD, AL359878.1, TECR, TRGV2, HDDC3, DIS3L, TPGS2, SPCS3, AC068389.3, BRD1, SLC1A4, ROBO3,
AP1G1, ACVR2B, ENSG00000249105, ENSG00000273189, RNU6-1298P, ENSG00000220804, SLC38A7, C12orf60, CROT, PHYH, LINC01531, ENSG00000232874, HINT3, ENSG00000260729, TOMM7, TPR, THRAP3, LOC105372480, LINC02343, GRIN2A, AC134682.1, NEK6, DLG2, ENSG00000242353, IL10RB,
ENTPD7, PABPC4, PDZRN3, ALG14, PNPLA4, MOB4, GARRE1, JMJD4, FOXL2NB, PPFIA4, CAPG, CIBAR1, EEF2K, STMN3, HM13-AS1, AGGF1, NRM, SPIRE1, INTS11, MPST, MIPEP, CPAMD8, ENSG00000156273, PEPD, SNX1,
AIG1, ENSG00000249743, JTB, IBTK, DCAF1, NPHS1, FBXO21, NSMF, PIKFYVE, WDTC1, LINC02499, DHX30, AC243585.2, MIA2-AS1, AC073263.2, CUX1, CYP2W1, TRNAU1AP, CCDC117, SCFD2, TSPAN15, AC000032.1, VPS29, PPM1G, UMAD1,
MNAT1, DPH5, MCAT, CFAP418, MBD3L1, NUDT16-DT, RPL3, DDA1, DYNLL1, GNB1, NRSN2-AS1, AL357314.1, AMZ2P1, CHMP7, SKA2, UQCR11, PDCD7, ENSG00000261423, AC104461.1, UBE2W, MPC2, HOXA11, PSMD7-DT, ATF6B, TTC31,
RNA5SP283, LOC100507053, ENSG00000261485, ZNF724, PAM16, ANAPC11, MRPL11, POLR3G, AC097358.2, ACAD10, EPRS1, UBE2Z, TACR1, ENSG00000245694, ENSG00000261595, TRMT5, TFEB, TARS1, AP001189.5, PCID2, AP000894.4, WDCP, AC145285.2, STX11, DOK2,
LMNTD2, WIZ, PAFAH2, ENSG00000230555, RN7SKP34, TENT5A, GLIPR1, UBE2D4, PPP4R3B-DT, ENSG00000233975, KCNH8, MYCBP2, CEBPA-DT, ENSG00000198106, ACTL6A, API5, MEG3, LNCTAM34A, ZNF484, ADGRE5, LIN7C, TTLL5, LINC00933, ANKLE2, DHRS1,
AC010761.5, AC010327.5, EMX1, MRPS17, ZNF747-DT, MAPK10, ZBTB20, AP1G2, RPS6KB2, NOMO1, NCALD, TRAV41, LMNB2, ENSG00000230558, SLC22A4, C8orf76, WNT5A, PET100, CTTN, PDRG1, ENSG00000233098, ENSG00000249673, ENSG00000279257, TMCO6, HCG27,
IFT25, ISCU, TIGD3, ANKMY1, ACADM, RPL18A, TECRL, POLR1G, ENSG00000258285, MANBA, CENPT, ENSG00000279599, TANC1, PPM1A, ALG5, CCDC18, NFYC, TMEM181, ENSG00000281641, ENSG00000260976, MRE11, LOC124903398, SENP3, DHRS7B, ENSG00000280331,
ARMC9, HMSD, SLC16A11, HAUS5, ENSG00000214684, SLX4IP, MAP3K9-DT, ZDHHC24, MPDU1, HLTF-AS1, ENSG00000263063, ATF7-NPFF, LRRTM3, ENSG00000254536, PKD2L2, ENSG00000215464, CSNK1A1, ALG3, TAFAZZIN, USP46, N4BP3, FADD, NEMF, ENSG00000227946, LAMP1,
NUSAP1, AC104964.4, IFI35, ACVR2A, ENSG00000272967, DIXDC1, ENSG00000267905, ZNF506, SPINK2, GINM1, ASB8, CDC45, ST6GALNAC2, COX19, ENSG00000188280, ENSG00000228616, GSKIP, C2CD5, MRPL58, ARHGAP30, ABHD3, LINC02669, ENSG00000235084, ENSG00000260233, NAP1L1,
ENSG00000283528, DPY19L3-DT, PHOSPHO2, ENSG00000250767, RN7SL832P, FTSJ1, CNP, OR7E109P, MSH3, ATP11A, MACROH2A1, ANK1, FBXL9P, VCF2, ANKRD31, DESI1, TBX6, GDF5, HAUS5-DT, ELOA-AS1, DST, PHF5A, ARFGEF1-DT, DUX4L37, AC010504.1,
CAPN14, SLC27A4, AC108463.2, MRPL15, TAPBPL, EPHA10, UTP15, RECQL, PPP1R15B, DORIP1, YAE1, RORB, CHRNA5, PER1, PIM3, FIRRM, SNAP23, AAAS, ZNF875, SPART-AS1, VDR, DRC12, THAP1, PDXK, NOTUM,
NUP153, IKBKE-AS1, MT2A, ZNF316, HMBOX1, PPP6R1, AC024560.1, C1QL4, TDRKH, CAV1, AL139424.1, ENSG00000274605, ZNF589, WDR5B, OTULIN-DT, SLC4A8, SNORA14B, DACT1, LRRIQ1, MEIOC, DIP2A, ENSG00000213839, ENSG00000213526, UNKL, TMEM44,
AL583722.2, TOP3B, DUSP8, C20orf96, HP1BP3, COX8A, GPR137B, METTL27, ELMO2, MCM2, TMEM239, LYSMD1, ZMYM4, RYR2, CMC4, FASTKD4, AKAP10, HAR1B, RPAP2, PKN1, AC002470.1, ZNF143-AS1, GGNBP2, KIAA1586, PLCL2,
OAF, FAM216A, ABCF3, RC3H1-DT, POLR1E, ENSG00000232412, ENSG00000280187, NREP, RNU6-1158P, DLG3, RANBP10, ENSG00000279032, ZMAT1, RNU7-60P, ADRB1, CHUK, BACC1, DNAJA3, FBXO16, DOHH, DALRD3, POMGNT1, ENSG00000248925, RO60, MRPS18C,
STMN1, ENSG00000269533, ENSG00000263585, JUNB, ENSG00000223473, ELL2, MAGOH, PAMR1, AVL9, SLC30A5, ELOVL6, NGLY1, CDC42EP3, CFLAR-AS1, USP39, LNPEP, SFSWAP, ATP6V0A1, NBPF14, EP400P1, ENSG00000228839, ENSG00000279673, AC092295.1, COG2, SDAD1P1,
HIST1H3C, SACK1E, ZC3H13, ANKRD22, TTC39C, TMEM127, SIDT1, THAP2, ZNF654, DLX2-DT, PRCC, MTSS2, CARD9, SEPTIN3, GABBR1, DEDD2, DDX54, CCDC125, LOC101929609, ENSG00000270673, TRAF3IP3, BRAT1, ZNF700, MIR4645, LOC101927468,
LMAN2, OSBP2, LOC124906348, ENSG00000223508, SCMH1, PARS2, LINC01359, TNFSF9, CDC25C, NDUFB2, ADGRB3, ZBP1, UTP3, SATB2-AS1, ENSG00000274420, SYT9-AS1, CALM1, PRMT2IP, INO80C, ACOT11, CYRIB, TVP23B, SLC25A16, LOC105372430, CTIF,
LUC7L, AF127936.1, SLC35F3, MIR298, ENGASE, SEC23IP, ZNF204P, SRRM5, ZPBP2, ENSG00000257839, SLC35B3, SDE2, MIR142HG, WDR73, DENND3, FPGT-TNNI3K, ENSG00000169093, IPO13, PDS5A, OSGEPL1, ENSG00000240535, RPS6, OR10Q2P, MLLT1, ZAR1L,
ZNF19, IKBKE, SCAF8, COCH, CCT6P2, CFAP184, WDR31, CCDC93, ENSG00000229421, MPC1, TUBGCP5, DIO2, STAT4, ENSG00000232815, ENSG00000267750, NOP10, KRT7, CCDC88C, PATZ1, RN7SKP175, FCHO1, ANKFY1, ST13, TNFSF13B, FOXK2,
ARL2BPP10, KRT13, UNC93B1, SLA, USP45, SLC25A26, ENSG00000271741, GALNT7-DT, ENSG00000269181, PPP4R1, CARM1, BET1L, ZMIZ2, MSMO1, MED10, TOB1-AS1, MAZ, RNVU1-15, TPRA1, ADH6, LYST, CYB561, TOMM40, NAGK, ENSG00000278144,
DANCR, DNMT3B, CARS1, RASA1, SPARCL1, TMEM167A, HSF4, THBS4, SPCS1, CDT1, ENSG00000212978, ZNF516, TRERF1, IGLV1-47, ZNF18, MIR99AHG, ANAPC5, VTN, KARS1, RNY4P24, CBLN3, HNF4G, ENSG00000224758, CIBAR1-DT, KCNC1,
NOL8, R3HDM1, WSB1, GRSF1, ZNF232-AS1, ZNF252P-AS1, RMP64, TUBA3FP, ZNF223, SMARCA5, DNPEP-AS1, SLCO2B1, GHRL, SNTB2, ZFYVE26, EXOC3, CD40, ENSG00000260352, SFXN3, SBF2-AS1, ENSG00000258924, STXBP2, COMMD3, SOCS7, ENSG00000234663,
AC001226.1, CEP95, REXO2, RELL2, IQCK, NARF-AS2, MAP3K2, RAB20, RNU6ATAC39P, TMC6, ENSG00000226803, ENSG00000255864, TSPAN5, TLK1, GBA1, RCC2, SEPTIN8, TEDC2-AS1, NAT10, RBM25, RNU6-886P, AKT1, MBD5, FAM171A1, LINC00240,
CATSPERE, TMEM266, GTF3C2-AS2, IGF1R, ENSG00000236847, LTBP4, ZNF653, DTX4, INTS15, AFAP1-AS1, TRPS1, PBX3, TMEM102, RAP1GDS1, KDSR-DT, ENSG00000261220, FRRS1, MTX1, MTREX, LPIN2, EMC1, RPS12, DIP2B, DNAJC11, GSTA4,
ITGAX, TIGD1, SETD1B, PDK2, ENSG00000215067, PLK1, TCF12, LRAT, ENSG00000253395, HOXC-AS2, IFT140, ENSG00000279791, ENSG00000262660, TIMM50, RN7SL692P, NFATC1, SEZ6, HCN3, SP110, DUSP23, EP400, ZBTB11, FZD1, ZNF639, HNRNPR,
PRKCI, RNU6-696P, TBC1D14, ENSG00000226942, SLC23A1, DHRS12, RTN3, EMSY-DT, FEZ2, SCO1, UBTF, CSMD3, TRAF3IP2-AS1, PRXL2B, RNF135, LINC01435, HIF1A-AS3, ANKH, CHRNB1, GNAZ, NDUFB8, CYP51A1, RAB23, ENSG00000257135, AC090506.1,
SFT2D1, SCLY, MIR4437, TAF11, LY75, ENSG00000282682, ENSG00000233058, AC051619.7, SUMO3, AGBL3, ENSG00000260000, BRD3OS, VMAC, SMC6, PRKN, EEF1B2, MSANTD2-AS1, FAIM, METTL25B, AC091814.1, MAGEB1, MTFR1L, WWTR1, OTULINL, KLC4,
FBXW4, ZSCAN32, TPCN2, RPL35, TUBB4B, ITK, ENSG00000227710, NPHP3-ACAD11, RNF26, KCTD16, CHCHD7, AP1S2, GUCY1B2, NDUFS6, NPHP3, GPS2, TEN1-CDK3, DIO1, ZNF526, RN7SL473P, NARF, RNU6-821P, ENSG00000232504, H4C16, ENSG00000236643,
ETFRF1, AC121761.2, GAS2L3, SMIM7, PLPP3, RNF115, CNNM4, TTLL4, RNF38, AL162595.2, UPF3B, SLC35B4, AP4B1, TIA1, GUSBP1, EHBP1L1, ENSG00000259595, RBBP7, IQCB1, FHIP2B, PODXL, ENSG00000229947, LOC124903629, AKR1A1, LINC01431,
CIAPIN1, ARHGEF40, LINC02579, MRPS15, ARHGAP25, CFAP92, PPP1R26-AS1, FNIP1, PIK3CD-AS1, MFF-DT, NIPA2, ABR, PIGZ, PLEKHJ1, ZMYM5, PCMTD1, CCDC194, HOPX, LLPH, VAV3-AS1, ARRDC3, ENSG00000270753, TTLL3, CERT1, IVNS1ABP,
RAP2A, ZXDC, RAB35-AS1, MMP25, LINC02981, AC068643.1, SNX8, EIF2S1, AC134772.1, CCNI2, CFAP96, ZNF559-ZNF177, UBXN2A, TYW1B, SHMT2, ETNK1, HACL1, MYOF, HCP5, WDR36, KLC1, GPAA1, DHX38, MRPL4, RDH10-AS1,
PRIMPOL, SLC12A5, ENSG00000268400, TULP4, RN7SL30P, ATP2A3, TIPE1, ENSG00000266117, IVD, ENSG00000267751, CTSA, SGK3, HELZ2, CCNG1, ENSG00000251550, RAD9B, ENSG00000260342, CCDC136, MELTF, LNCOC1, TMEM252, GINS3, APC, BNIP3L, SH2D2A,
LOC105375878, AP001893.1, EBLN3P, TTC33, COQ7-DT, CORIN-AS1, ENSG00000255517, M1AP, MIR1289-1, ENKUR, ENSG00000223546, FANCL, ORC6, ENSG00000249307, HES6, KCNAB2, ENSG00000124593, STARD7, RN7SL2, RASL11B, ADAM23, CFAP54, MTRES1, LOC101929536, LARP7,
OTUD4, AC074032.1, MTHFD2L, IFNGR1, ENSG00000272869, ALKBH2, ENSG00000240429, ZNF7, VCP, PARP6, STAG3L5P, ZFAND5, RNF185, H3P1, TLR6, MACIR, ADAMTSL5, SLC67A2, C6orf89, ENSG00000266929, ZDHHC7, PLLP, NEK3, PTPN11, HS6ST1,
ATP10D, ESRRA, HSF1, ENSG00000267618, CLPX, PSENEN, LMLN, GRAMD1C, PRKACA, SLC27A1, TRD-AS1, RPL23AP6, SMC2, TBC1D31, CASP3, MAGIX, COG6, BPGM, TBC1D9B, PGBD4, SNX24, RBCK1, SCAND3, AL355803.1, ENSG00000259013,
ENSG00000256591, SPART, REPIN1, RUFY3, UST, EFR3B, ESPL1, TGIF2, DAGLA, EHMT1, SLC4A7, KRTAP4-2, CDK6-AS1, AC108142.1, FAM86C2P, PPP1R3F, CCDC186, TIMM21, GTPBP1, DKK1, NDFIP2-AS1, ENSG00000230313, AC098850.2, CASKIN2, FOXJ2,
AEBP2, NRL, DIPK2A, PARP16, SYCE2, LINC00680, XIAP, ENSG00000176700, CBX8, MIR4471, WASHC2A, KAZALD1-DT, TJP3, ENSG00000271991, MEF2C-AS1, FYN, TM7SF3, AC010319.3, GBA1LP, HECW1, FRMD4B, ELF4, MRPS35, FAM24B, PM20D2,
AC090415.2, CFAP53, AL662884.1, ENSG00000280161, FAM220A, ERMAP, REEP6, ABCE1, TRIP4, CD82, PSMB6, ALG1L2, FGF14-IT1, SOS2, MBIP, IL21R, SFT2D3, NEU3, CCL4, KDM6A, TCP11L1, SFMBT1, AL079343.1, EIF3A, ZNF512,
ENSG00000279775, SIPA1L1, MCCC1, ZBED8L, ENSG00000280530, GEM, AARSD1, NOX4, ENSG00000250900, NANOS3, ENSG00000261348, AP3S2, EPC1, RNF103-CHMP3, PARP15, UBE2Q2P1, H2BC14, MALSU1, GBP6, MPPE1P2, PLXNB1, MORN5, IRF7, NID2, MAPRE2,
ENSG00000228201, CASC3, AGBL5-AS1, MMS19, CYB5B, MRPL32, GMEB2, CES2, CDC42BPB, FNDC11, PTRHD1, FAM8A1, VPS28, VPS50, AL162274.1, NRGN, RNU7-30P, SFTPB, KIF1B, FUZ, NUDT18, KDELR2, F2R, PHKG2, SDC1,
USO1, TSR3, MICOS10, LRRFIP2, ARMCX5, AC005759.1, DNAJA1, USP32, TFR2, AL691432.2, ENSG00000245059, SCRN3, MGST2, ENSG00000249679, SRD5A1, FAM151B, AC142472.1, MRPS14, KDF1, ZSWIM1, PRSS21, AGA, FBXL5, LOXL3, ENSG00000256100,
CALCOCO2, KBTBD6, PIGS, WASHC2FP, PIAS3, ERCC8, HSD11B2, AHCYL1, HEXD, LLGL1, CAV2, CDRT15P3, ABL2, SPEF2, ADIPOR2, ASTILCS, ARMH4, RAB1B, PVR, NFIB, ZCWPW2, LOC124904154, TSPAN18, ARL6IP5, IMPDH1,
FAAP24, DNAJB8, OXLD1, CCDC69, ENSG00000259304, TMEM277P, CZIB-DT, NDUFV2, COG7, LOC100419685, CUL3, AL360012.1, CCDC14, TESK2, CKMT2-AS1, KANTR, ANKRD13B, RCAN3, LAGE3, CIDEC, ZKSCAN2-DT, UROD, LOC127814295, CPAP, ENSG00000267340,
SLC29A2, RN7SL525P, COMMD2, PPP2R5CP, ZNF213, ZNF551, RNU7-195P, AL355075.4, ZNF841, ABHD17C, ENSG00000279613, AC084125.1, ENSG00000260103, TXNRD2, IL1B, MRPL20, COMMD5, RFX5, MCRIP2, PAK2, HEXIM1, ENSG00000220412, ATG16L2, WASHC4, AL390816.1,
SPRED2, PLAGL1, NSMCE1-DT, CLOCK, NOXO1, ENSG00000260479, HAUS1, CAMLG, CSF3R, ENSG00000253320, RAB5B, SUB1, MRPL51, FSCN1, ENSG00000255508, MRS2, PACSIN2, ATP5MG, LPXN, RFX4, QTRT2, AC010320.1, CHD1L, TMEM53, ENSG00000230695,
VHL, JDP2, MED7, C10orf95-AS1, ZNF784, WDR90, NOL12, ENSG00000238063, ID2, BCL7C, LOC124900217, MIR3914-1, BRIX1, JAK2, GLYCTK, C16orf86, VLDLR-AS1, TTC38, PECAM1, H2AZ2, LZIC, UBR2, GPATCH8, GPHRB, CSDC2,
ACTR3B, MALAT1, KDM3B, ENSG00000275033, ENSG00000244573, TYRO3, MOB1A, ZNF335, TTC24, RAB21, CEP170, PTPRS, SPIN3, ENSG00000233492, BLTP3B-DT, SESN2, AMIGO3, IRS1, ENSG00000218313, ENSG00000240875, CHFR, AL158817.1, CDK2AP1, WEE1, POLR3F,
DENND1B, SLC25A5, ACAP2, DYRK1A, SP1, DNAJC24, ZNF559, C3AR1, RNF7, TMEM256, TOMM5, ARHGAP1, TPI1, FBRS, SPAG5, MAP3K14, H3P41, ASB16-AS1, RAB3D, CABLES1, SEH1L, LILRA2, ATP11B, ITGB5, WRN,
ENSG00000130703, HSPA6, AFTPH, SHISA8, RASA4, TAB1, ZMYND19, SLC35B2, ENSG00000266844, SLC25A23, TRIM52, CAMK2N2, BHLHE40-AS1, HNRNPUL2, ENSG00000198948, ENSG00000227492, AGFG2, ENSG00000228242, VWA1, PSKH1, NEK4, DYRK2, GRHPR, PDIA5, CCNDBP1,
PDXP, BORCS5, CCDC85A, UQCRB, SLC35F1, AC012213.4, EMSY, TRAF3IP2, HSPA14, ENSG00000272853, SLC45A2, PLK4, GTF2A1-AS1, FLJ30679, UHRF1, AL118558.3, CDKN1B, ST3GAL5, HGFAC, CSF2RB, GPAM, FAM20B, FZD4-DT, ZBED5-AS1, MDN1,
NBPF1, ZSWIM8, RNF2, ENSG00000233491, ZMYM6, NAA15, ECD, PDCD5, SQLE, RNF8, RSPO2, USHBP1, ZNF169, GMDS-DT, NCAPG, KRTAP12-3, NEIL2, CFAP69P1, SUCLA2-AS1, AC135178.4, KREMEN2, TBC1D9, ZMYND12, SOWAHCP5, TXLNB,
RFK, PNOC, METTL6, HLX, KAT7, PPP3CB-AS1, CFAP52, MMD, ENSG00000230607, CHAF1A, ENSG00000279753, NOS1AP, NR1D2, CCDC159, LINC01547, PTGR3, WDR81, DHX33, ZNF225-AS1, SH3GL1, PXYLP1, TRAPPC13, CBX3P2, MELTF-AS1, ENSG00000270776,
COX15, B3GNT5, TBCK, AL139035.1, AMOT, ZBED3, KCTD21-AS1, ICE2, SERPINB6, EBPL, ENSG00000223653, POP5, ENSG00000280277, MYBL2, TSPYL4, OARD1, CCDC184, IL2RG, AFG2A, RPL26L1, COMTD1, LOC105377043, GLYATL1-AS1, MAP3K6, LINC02288,
LOC730098, MIR320A, SPG21, FANCE, AC005288.1, COG5, CORO7, ENSG00000274259, STX3, RNF31, RERE, MTCO3P47, RNF149, SNX16, EBF4, AFF4-DT, ZNF804A, ZNF438, MCC, ITPKC, ENSG00000224441, CMAHP, SDF4, CXCL10, GMPPA,
ENSG00000272269, TEC, ENSG00000165121, ENSG00000253216, KNOP1, POGK, OSBPL11, LDHB, SH3BGRL, LACTB2, TAGLN3, FAM219B, NAB1, PSMA1, PDZD7, SAP30BP, LINC01893, LOC107985789, ENSG00000228293, SEPTIN7P13, ENSG00000261002, KIF2A, SLC22A23, MISO1, MAPK8,
MZT1, RNF32, ENSG00000230337, OAS1, ZNF581, TLL2, ANKUB1, ENSG00000277694, ENSG00000249334, JPX, TASP1, ZNF839, LOC124901449, TSPOAP1-AS1, DNAJC9-AS1, OMA1, CDH1, UBALD2, ADNP, ENSG00000248275, RNF11, COA1, AC114271.1, H2BC11, ZNF195,
ABCA5, FOXP1, UTP4, ENSG00000248101, HSD17B4, ENSG00000257155, ZNF536, TAX1BP3, DYNLT2B, CREBBP, MTA2, KCNMB4, NAA35, ZDHHC1, MAP2K6, ENSG00000266933, DGKA, BAIAP2, NDUFB7, ENSG00000196096, DMAC2L, SPTAN1, MX1, HSD11B1-AS1, ENSG00000255236,
UBA52, C6orf120, ENSG00000225760, ATP5MK, HS1BP3, SMCR8, GIRGL, ENSG00000278400, AL139022.2, AC012531.1, ENSG00000256292, GOLGA4, ESF1, ZNF385C, ZNF593, LBX2, ZNF548, WASHC3, ENSG00000280194, LINC01569, CLIC1, ENSG00000233483, TMEM106C, KCNIP2-AS1, CDK5,
ACSF2, NIBAN1, ACTA2, RNU6ATAC, CCDC102B, TAP1, LOC100533729, THBS3, CCL3L3, PADI1, COL6A1, SIAH1, CHMP5, DMAP1, SPAG1, PLCXD2, SGSM3, ENSG00000254893, PLEKHG1, ANKRD63, RBM8A, RDM1P5, FANCG, PMF1-BGLAP, CCL27,
CPSF3, IL12A, LOC124904983, PPP2R2A, TMEM237, SIRT1, MED12L, PITPNM1, ANKRA2, ENSG00000260669, PIK3R5, ENSG00000225885, STK11, LDHAL6B, PARK7, TRAPPC4, ENSG00000282278, DMPK, CDK20, RPA2, HSPA9, CD2BP2, AL158071.4, RBAK-RBAKDN, RPS12P7,
MTCH2P2, ENSG00000246889, ENSG00000141858, FBXL18, SEPTIN10, NOXA1, H2BC4, LINC00471, NDUFA1, PIGQ, TRIM14, SLC25A33, LOC100996660, SEMA3E, RIOK1, ZNF260, STIM2, NDUFA8, MBL1P, AP3S1, RNA5SP26, LOC101927608, RNF122, RWDD3, CSTF3,
ZNF513, ERF, IL34, COPS6, NAV1, EML4-AS1, RNU2-34P, AL353708.1, NOP14, CELA2A, SEC24C, DPY19L1, TRIM44, RBM4, MIR4674, BARHL1, ENSG00000258048, DRC2, RNF19B, FOXM1, SLC4A1AP, NCKAP1L, PSMB1, MED25, LOC107986277,
NUP62CL, PLEKHG4, MED26, CCDC6, TPM1, SUPT16H, FKTN-AS1, ZNF674, MPDU1-AS1, ENSG00000229462, MORF4L1, CA13, MXD4, MLLT3, EIF3E, SLC25A35, STRBP, LRRC26, VPS37C, LINC00926, DHRS4, EIF5A, AEN, EEF1AKMT3, ICA1L,
DNAAF19, MPPE1, CMPK1, ZNF669, RN7SL382P, DNASE1, ENSG00000215811, DNAJB4, ZNF75A, RALB, SMG6, DNMT1, CCDC158, ENSG00000272888, LOC124902280, TMTC3, RASSF5, LINC02851, ENSG00000283619, NIP7, ALPK1, ENSG00000279609, CENPA, ENSG00000255339, AC087289.2,
AC004803.1, LOC124907725, AL109811.4, KLHDC8A, MIR4999, RPUSD1, MLYCD, ARHGAP17, UBE2V1P7, LOC124901990, SIKE1, ZFYVE9, NSL1, DYNC2LI1, ENSG00000223539, COPS7B, SYCP2L, PABPC1, CKAP4, ZFTRAF1, CCDC141, CD36, ERAP1, NEO1, CD320,
C12orf76, RFPL2, ABHD14B, F8, CDHR1, DNAH7, ERAP2, BCKDHA, USP27X, UCHL3, MORC3, TOP6BL, TTLL11, RAD51AP2, RBKS, CKAP2-DT, VTRNA1-1, SRD5A3-AS1, HJV, INKA2-AS1, ZNF91, TDRD10, KATNA1, TMEM183A, ATP5PO,
POLR2I, RPL13, POMK, ENY2, C1orf174, TASOR2, ENSG00000280734, KCNB1, INO80, SCUBE3, CPEB4, DEMA1, ERICH6-AS1, TSEN15, RHOBTB2-AS1, KIF3A, NCOR1, TACC1, TARBP1, NPDC1, GATAD2B, MEF2A, CRACR2A, INTS4, POLH,
ENSG00000214826, CAPZB, CMIP, ENSG00000281267, ENSG00000229766, TEX30, FDXACB1, FRG1BP, ENSG00000261553, METAP2, RNASE11, DRAM2, LINC01258, ENSG00000269921, TLCD5, AC018521.6, SLC12A2, SMAD3, ZNF423, VKORC1L1, RAMAC, RMI1, LOC100996437, SRSF11, TMEM158,
KLHL11, PSMD7, GLCE, ABLIM3, BICD1, AC060765.1, POLR3H, DDX3X, RNF214, GYPC, AGK-DT, AC026471.1, CAPN1-AS1, IL18R1, ZCRB1, ENSG00000149557, LIN7B, RPP38-DT, AC016876.3, MRPL24, PTGES2, ENSG00000151067, CCDC34, ENSG00000257514, KLHL8,
LOC124900351, AC067750.1, CHRM1, LOC107984948, VTRNA1-2, DIS3L-AS1, ATPAF1, SLC7A5P1, C17orf100, ENSG00000163156, SEPTIN9-DT, ZNF414, INO80E, DPY30, PICALM, PLEKHM1P1, HERPUD2-AS1, ENSG00000238132, THAP8, PNPLA6, CCP110, HAUS6, CCND2, ENSG00000271727, RNF138,
SLC35E2B, MICAL3, KLHL22, SDHAP4, GLRX3, FLNC-AS1, SMYD2, HERC5, ZNF8-ERVK3-1, ARMC2, PRSS27, GANC, RB1, SART1, HIRA, RAB30, STRIP2, DMXL2, EPHA2, AL451137.2, MARK2P4, GOLGA7, SNORA3B, TSKU, ENSG00000233529,
ALDH1B1, BYSL, SLC30A7, USP13, IRF9, WFS1, MYO9B, SLC25A1, H2AZ2-DT, KCTD17, AARS1, CIB1, NFKBIZ, CADPS, HSD17B7, NAA38, ENSG00000276496, CD79B, ADRA2B, STX6, TRAV6, GPKOW, DNAJC5, ENSG00000240180, HNRNPA1P49,
SHROOM1, NAGA, KPNB1-DT, INSIG2, GPR15, SNX30-DT, LRP5L, AC008735.2, SHPK, KLK1, APEH, LRP3, TENT4A, GOLGA8B, PRSS2, RN7SL38P, LOC107984643, MAP3K2-DT, SEMA4A, SPIN2B, WFDC13, NUPR1, DAZAP2, AC011455.1, RPL31P13,
SURF2, AC012508.2, IL1R1, TRIM2, DCUN1D2, NR6A1, GRASLND, TUBA1B, AC110769.1, ZCCHC4, TGFBRAP1, MT-ND4L, TTC19, LPIN3, LOC100652758, AC087752.3, PNPLA2, AC016257.1, KIFC2, ZNF45, ACCS, AC074327.1, MRPL35, LINC01586, RAB1A,
MED23, PPP2R3B, KCNMB2, HDHD3, ZBTB39, RNU7-143P, ARHGAP31-AS1, CTRB2, KIF9, ENSG00000244879, AC010907.2, WDR12, UGCG, SLC25A44, SAXO2, YDJC, OTUD6B, ENSG00000163602, E2F6, CENPB, VPS4A, AC073957.1, ZNF207, AC009654.1, RPP38,
PPP1R3E, PREPL, HERC1, LINC01523, C19orf12, CHRNE, ZDHHC13, ENSG00000272195, DTX2, ATP8A1, CAB39, ORC2, COL4A4, LARP1B, MCM3AP, SNAPC5, YES1, AC022007.1, PPP1R18, CD96, MGAT4A, TCTN1, POLR1F, ATXN3, ZNF367,
MICOS10-DT, NT5DC2, USP34, CCL1, APBA1, ENSG00000233272, PSTPIP1, DHCR7, MIR550B1, LSM6, EEFSEC, ZNF561-AS1, RPRD1B, CDK11B, CCDC177, GDAP1, TTC5, ENSG00000248750, CFTR, PADI2, MAP4, PPP2R5D, NIFK-AS1, SMG1P3, TATDN1,
CRTC3-AS1, DSG2, GAPDHP16, CHKB-DT, CACNB2, MAP3K8, AC127002.2, AHR, POLR2J3-UPK3BL2, ENSG00000237054, AC007834.1, ZNF343, AC006449.6, LSM11, ENSG00000276805, ENSG00000276397, RPL22L1, MAEL, IPO4, SEMA3B, FZD4, ENSG00000267422, PSMA7, LZTS2, GHDC,
LSM1, ZFAS1, DDX55, ZNF451, N4BP2, AL358472.4, TM9SF4, TRGV1, ALG8, ATAD3B, HK2, ENSG00000244717, PANK1-AS1, IMMP2L, PTGR2, TRMT112, MEAK7, ENSG00000254610, MCIDAS, LINC01460, ENSG00000279329, ENSG00000260641, MIR150, LINC01686, RIPK2,
APRT, AC104472.1, SPATA2L, CT75, TALDO1, ENSG00000279748, SPAG7, KDM4C, CYSLTR2, APH1A, PSMD9, ATF5, SH3BP5, SUGP1, VPS13B-DT, LRCH4, PUM3, AC068898.1, PATL1, TSPAN31, ENSG00000255093, FOXN2, LOC124906135, BAZ1A, FGFRL1,
MIR193BHG, LRRD1, CDK5R2, MBTD1, NKD1, RPL31P29, MARCKS, AFF1, KDM8, GDE1, HACD3, ENSG00000268133, DENND4A, CTC1, MARS1, SLC71A2, EBAG9, SELENOOLP, ENSG00000248249, FBXO38, RPL21P18, TMEM50B, JMY, STEEP1, RPS9,
SLC35A3, SLC9A7, SELENOO, EVI2A, ACSM3, EIF2AK1, ENSG00000272896, MIDN, TRIM24, RN7SKP127, SMC1A, ASXL1, CFAP61, HYAL2, TLN1, SNORA9, DLEC1, HEBP2, KLF6, ENSG00000270149, LINC00910, ZNF443, MLEC, TRAP1, COL24A1,
FBN1, SOCS5, YIPF1, THAP12, ENSG00000279446, LOC101929053, MT-TS2, LOC101928796, EPM2AIP1, MRPL19, PDE8A, CHTF8, KIF20A, SPIN4, CKAP5, ENSG00000228015, CKLF-CMTM1, PEX16, SESN1, KANSL1-AS1, LAMC1, THUMPD3-AS1, ZC3H12D, AC087623.2, ENSG00000267852,
SUGT1P4-STRA6LP, ZFAT, TAOK1, ENSG00000226944, PPP1R26, AC103949.1, ENSG00000235785, PLS1, ENSG00000233547, GPI, RPS5, GPR55, CD53, MTRR, ZNF692-DT, ERI1, CPLANE2, RF02164, ENSG00000279601, SKP2, WNT9A, THUMPD3, ACTN3, ADAP1, NUCB2,
INHBE, AL358933.1, TERF2, ANGEL2, TLE4, NDUFS5, RNU6-9, CPTP, ENSG00000234688, TNFRSF10A, UBE2C, ERMN, ADAT3, ENKD1, ITSN1, MAST3, CEP20, PRR5-ARHGAP8, H6PD, RGP1, HEY2, ENSG00000103472, UPF3A, SAP30, FOXA3,
ENSG00000228432, ZNF517, FGFR1, CBY2, LAMA3, SLC25A17, SMG7, ENSG00000273674, SDC3, FKBP8, FAM174B, PIGL, SUCLG1, PYGB, DPY19L3, AP001160.2, AKAP13, PAPOLA, CDAN1, OPTN, TNS3, MMADHC, UBQLN1, ZPBP, MFF,
PLEKHA3, CUEDC1, AL513412.1, ASAP1, NUDT5, LINC00908, EHMT2, PPRC1, DENND4C, FAM76B, AIDA, NUDCD1, CDC20, RN7SL36P, ANKZF1, GSTM4, AC073842.2, UFM1, PLXDC1, AHNAK, NAXE, SPON2, LYPD6B, PTGS2, LRCH3

Factor: NFKB2 (nuclear factor kappa B subunit 2)
